# cfa-miR-192

Organism: Canis lupus familiaris
Source: miRDB v6.0
Method: targets predicted by MirTarget, scored from 50 to 100; a score above 80 is most likely real

Predicted targets, score 80 to 90 (15):
LIMS1, PCDH9, NOL11, KLHL42, ZBTB49, TMEM167A, BRD3, CCNT2, TMEM135, DCBLD2, PABPC4, SPRING1, MIPOL1, ARFGEF1, SBSPON

Predicted targets, score 90 to 100 (4):
KLHL11 MIER3 NIPAL1 TENT5B

Transcript models since retired from RefSeq, score 80 or more (21):
- XM_014116428
- XM_014112612
- XM_538149
- XM_005623340
- XM_014113510
- XM_005625970
- XM_014112408
- XM_005631964
- XM_849254
- XM_014113506
- XM_005637931
- XM_005638044
- XM_005623339
- XM_005628906
- XM_005618581
- XM_014109167
- XM_005617404
- XM_014113513
- XM_533013
- XM_545071
- XM_014112611
